Disease: autosomal recessive intellectual developmental disorder 77
Species: Danio rerio
Database: Alliance of Genome Resources disease annotations
Description: An autosomal recessive intellectual developmental disorder that is characterized by global developmental delay with variably impaired cognitive development apparent from infancy and that has material basis in homozygous mutation in the CEP104 gene on chromosome 1p36.
Identifier: DOID:0081236
Synonyms: MRT77
Parent terms: is a autosomal recessive intellectual developmental disorder
Evidence codes: IEA electronic annotation

Associated genes (1):
- cep104 (centrosomal protein 104): implicated via orthology, IEA based on CEP104 (Hsa)
